Organism: Drosophila melanogaster
Source: Gene Ontology annotations
Aspect: biological process
Evidence codes: IBA biological aspect of ancestor

Genes annotated directly (1):
- spir (spire): involved in, IBA

GO term: polar body extrusion after meiotic divisions
The cell cycle process in which two small cells are generated, as byproducts destined to degenerate, as a result of the first and second meiotic divisions of a primary oocyte during its development to a mature ovum. One polar body is formed in the first division of meiosis and the other in the second division; at each division, the cytoplasm divides unequally, so that the polar body is of much smaller size than the developing oocyte. At the second division in which a polar body is formed, the polar body and the developing oocyte each contain a haploid set of chromosomes.
Identifier: GO:0040038
Parent terms: is a meiotic cytokinesis; part of female meiotic nuclear division
